Organism: Homo sapiens
Source: MSigDB 2026.2.Hs, Human Phenotype Ontology

Members (28):
P4HB, PPIB, SSUH2, MBTPS2, STAT3, COL1A1, BMP1, P3H1, B3GALT6, ZNF469, TRIP11, IFITM5, MIA3, PHEX, CRTAP, AMELX, FKBP10, SP7, CCDC134, VPS4B, DSPP, COL1A2, CDH11, TMEM38B, SERPINF1,
SPARC, SERPINH1, SEC24D

Set: HP_ABNORMAL_DENTIN_MORPHOLOGY
Abnormal dentin morphology. Any abnormality of dentin. [https://orcid.org/0000-0002-0736-9199]
Exact source: HP:0010299
